Sparse body hair
Homo sapiens, DisGeNET, all sources

UMLS: C1862863
Class: Finding

Score 0.1 to 0.3 (57):
AHSG, CDH3, CTSC, COL17A1, CST6, CYB5A, CYP17A1, DSC3, DUSP6, EDA, FGF8, FGFR1, FMR1, GNRH1, GNRHR, ITGB4, ITGB6, JUP, ANOS1, KISS1, LAMA3, LAMB3, LAMC2, LMNA, LSS,
RPL21, SNRPE, TAC3, TACR3, TRAF6, TP63, FGF17, CLDN1, HS6ST1, LPAR6, EDAR, KANK2, NSMF, SOX18, KLHL24, CHD7, WDR11, HR, EDA2R, PROK2, WNT10A, SPRY4, KISS1R, KRT71, KRT74,
KDF1, EDARADD, PROKR2, KRT25, DSG4, APCDD1, LIPH
